Transcription factor: KLF6 (KLF transcription factor 6)
Species: Homo sapiens
Database: ChEA3 tissue library, lymphatic
Content: genes co-expressed with the factor in samples of this tissue

Co-expressed genes (300):
YPEL5, RGS1, PTGER4, PPP1R15A, TENT5C, NR4A2, GPR183, ZNF331, JUND, FOSB, ADAMTS7P1, CXCR4, TNFAIP3, TSC22D3, PPP1R15B, NLRP3, LY9, CD69, PER1, B3GAT1, DUSP1, TAGAP, SLC2A3, RASGEF1B, DASS-397D15.4,
RHOH, RGS2, PLCH2, IGHV4-34, JUN, KRTAP16-1, DUSP10, CSGALNACT2, SRSF7, HUS1B, ARL4C, CASS4, NAP1L5, YBX2, KLRK1, NFKBIZ, KLRC4-KLRK1, TNFSF9, NPBWR2, TLDC2, ASH2LP1, ASTL, VAMP2, OR7E22P, AREG,
PIGA, TMX4, ZNF487, ZFP36, TMEM244, PDE4B, DUSP8, IGLV3-19, CTB-50E14.5, CRYBG1, NFKBIA, RNF125, SCML4, C16orf54, C17orf107, RP11-34P13.16, CH17-232I21.1, POM121L1P, DEDD2, HECA, PHF1, FOS, CACNB1, ALOX5, HERPUD2,
PSD2, USP36, JUNB, STRCP1, BCRP4, RP11-119H12.4, ZNF394, NXF1, IER2, IGLV11-55, AK4P3, SLAMF6, JHY, FAM76B, RUNX3, JOSD1, BNIP3P15, DIP2A, PLA2G6, IL2, RNF139, AGPAT4, BRD2, DRC2, BTG1,
TRA2B, TSPYL2, MATK, SIDT1, DUSP2, SARAF, NSMCE3, IGLVVI-22-1, CTD-2547E10.5, IGLVI-56, CHMP1B, GPR18, RP13-93L13.1, KLF2, CLK1, AC006449.1, AC006449.2, YPEL1, IGLV10-67, ACER1, KDM2A, TRGV10, CDC42SE1, JMY, EPS15L1,
RP11-779O18.2, CRTAM, PFKFB3, PIK3IP1, CTC-503J8.2, CBLB, RP11-517P14.7, NSG1, C11orf21, CALY, SBDSP1, RP11-91K8.4, FAM107B, ELF1, PRMT9, SFMBT1, PBX4, RGCC, PIP4K2A, UBC, FBXO33, RP11-23J18.1, TIPARP, AC004985.12, MED30,
RCE1, CACNA1I, CBX3P2, TNFSF8, PRDM8, CUX2P1, EID3, PATL2, ZNF165, RNF19A, FUT5, RP11-213G2.3, IGHV7-34-1, GNA13, MGAT4A, CH507-42P11.8, UBASH3A, PHC1P1, MYLIP, KAT2B, SLC37A1, ZFP36L2, AK4P4, DDX3Y, RELA,
BICD1P1, NFKBID, MAP1LC3B, TRAV14DV4, FCHSD1, CD5, BRD1, RP11-95M15.2, TAF3, HSD17B7P2, IKZF5, CORO2A, RP11-404K5.1, FXYD5, GALNT8, CSRNP1, AC118758.1, TSPAN32, LEPROTL1, CRTC2, SALL4P6, RTP5, OR1H1P, ZMYM5, DNAJB1,
IPCEF1, CCNH, PRDM1, CDC14A, MBP, ZNF595, CDKN2AIP, OTUD1, PARP8, ZDHHC20P1, ZNF831, GOLGA6L5P, GRM2, HSPH1, RP11-421K23.1, CXorf65, LMBR1L, PPP2R5C, NAA16, RP11-1134I14.6, ORAI1, WDR64, SMAD7, RP4-738P11.4, HNRNPDL,
RGL4, PMAIP1, BCAS2, AKAP7, PLCXD2, STX16-NPEPL1, BORCS5, AC080125.1, VCPKMT, AC006978.6, LINS1, CCDC184, ICOS, CTD-3093B17.2, TSPYL4, KBTBD6, C16orf96, IL10RA, RASSF1, SGSH, TRMO, RP11-78F17.3, WNT1, DNAAF2, CMTM3,
TULP2, PHF12, GATA3, RP11-242D8.3, BICRAL, ZAP70, ADGRB1, RP4-738P11.3, ZNF548, RP11-274B21.4, SNAI3, GPRIN3, NDEL1, KLRC4, WNT10B, ITPKB, GPHA2, SFI1, TBX21, LINC03043, PNMA3, TMEM71, THEM4, PHF20, SLC25A47P1,
PCID2, NCOA7, DDX5, HACD4, DUSP5, EMB, TRIM62, USPL1, SDR42E2, SEMA4F, MCUB, GPRASP1, SP2, RP4-756H11.5, MVB12B, DUSP22, KLF10, RP13-346H10.2, PHC1, AC009784.4, POLG, PACS1, STIMATE-MUSTN1, DDX27, CWC25
